Organism: Homo sapiens
Source: miEAA, NPInter mature

microRNAs (28):
- hsa-miR-520f-3p
- hsa-miR-27b-3p
- hsa-miR-520d-5p
- hsa-miR-106b-3p
- hsa-miR-200b-5p
- hsa-miR-302b-3p
- hsa-miR-3681-3p
- hsa-miR-93-3p
- hsa-miR-302d-3p
- hsa-miR-374c-5p
- hsa-miR-302a-3p
- hsa-miR-373-3p
- hsa-miR-200c-3p
- hsa-miR-520c-3p
- hsa-miR-520b-3p
- hsa-miR-28-3p
- hsa-miR-520a-5p
- hsa-miR-655-3p
- hsa-miR-106a-3p
- hsa-miR-20b-3p
- hsa-miR-144-3p
- hsa-miR-520e-3p
- hsa-miR-429
- hsa-miR-302e
- hsa-miR-519d-3p
- hsa-miR-216a-3p
- hsa-miR-372-3p
- hsa-miR-526b-3p

microRNA set: NONHSAG048491
